Infundibular cell, Skin
Mus musculus, CellMarker 2.0

Papers: Tracing the origin of hair follicle stem cells. Nature 2021 (PMID 34108685)
Tissue: Skin
Condition: normal

Marker genes (1):
- BC100530: experiment (PMID 34108685)
